# GABAergic local interneuron of the adult antennal lobe

Organism: Drosophila melanogaster
Source: FlyBase phenotype annotations (phenotypic class, or the anatomical structure affected)

A GABAergic local interneuron of the adult antennal lobe. The majority of the local interneurons of the adult antennal lobe fall into this class.

Genes whose perturbation gives this phenotype (1):
- para (paralytic): para<GEFS+> (heat sensitive) PMID:23055484

Identifier: FBbt:00007402
Synonyms: GABAergic adult AL LN
Parent terms: is a adult antennal lobe local neuron; is a adult GABAergic neuron
